GO term: interleukin-1, type II, blocking receptor activity
Species: Rattus norvegicus
Database: Gene Ontology annotations
Description: Combining with interleukin-1 to initiate a change in cell activity by inhibiting the activity of type I interleukin receptors.
Identifier: GO:0004910
Synonyms: IL-1 type II, blocking binding; IL-1 type II, blocking receptor; interleukin-1 blocking receptor activity; interleukin-1 type II receptor activity
Parent terms: is a interleukin-1 receptor activity
Aspect: molecular function
Evidence codes: IEA electronic annotation

Genes annotated directly (2):
- Il1r2 (interleukin 1 receptor type 2): enables, IEA
- Il1rapl2 (interleukin 1 receptor accessory protein-like 2): enables, IEA
